Organism: Mus musculus
Source: Gene Ontology annotations
Aspect: cellular component
Evidence codes: IBA biological aspect of ancestor; IDA direct assay; IEA electronic annotation; ISO sequence orthology; TAS traceable author statement

Genes annotated directly (2):
- Itgb1: part of, TAS PMID:16995821; IDA PMID:22654117; ISO; IEA
- Itga9: part of, IDA PMID:22654117; IBA; ISO; IEA

GO term: integrin alpha9-beta1 complex
An integrin complex that comprises one alpha9 subunit and one beta1 subunit.
Identifier: GO:0034679
Synonyms: alpha9-beta1 integrin complex
Parent terms: is a integrin complex
